Organism: Mus musculus
Source: CellMarker 2.0
Tissue: Intestine
Condition: normal

Marker genes (4):
- Lgr5 (leucine rich repeat containing G protein coupled receptor 5): experiment (PMID 30905741, 31019301)
- Axin2 (axin 2): experiment (PMID 31019301)
- Olfm4 (olfactomedin 4): experiment (PMID 30905741, 31019301)
- Ascl2 (achaete-scute family bHLH transcription factor 2): experiment (PMID 31019301)

Cell type: Crypt-base columnar cell, Intestine
Papers: Insulin-like Growth Factor II: An Essential Adult Stem Cell Niche Constituent in Brain and Intestine. Stem cell reports 2019 (PMID 30905741) | Single-cell transcriptomes of the regenerating intestine reveal a revival stem cell. Nature 2019 (PMID 31019301)
